Disease: spondyloepimetaphyseal dysplasia, Strudwick type
Species: Homo sapiens
Database: GenCC gene-disease validity submissions
Identifier: MONDO:0008476

Genes (1):
- COL2A1 (collagen type II alpha 1 chain): supportive (autosomal dominant, Orphanet) PMID:7550321; definitive (autosomal dominant, G2P) PMID:7550321 PMID:8486375
